Organism: Mus musculus
Source: miEAA, GO Annotations indirect mature

microRNAs (86):
mmu-miR-362-5p mmu-miR-466a-5p mmu-miR-129-2-3p mmu-miR-128-3p mmu-miR-466b-3p mmu-miR-466i-3p mmu-miR-1198-5p mmu-miR-466f-3p mmu-miR-5101 mmu-miR-149-5p mmu-miR-1b-5p mmu-miR-129-5p mmu-miR-329-3p mmu-miR-466d-5p mmu-miR-466k mmu-miR-136-5p mmu-miR-434-3p mmu-miR-185-5p mmu-miR-301a-3p mmu-miR-495-3p mmu-miR-667-3p mmu-miR-297b-5p mmu-miR-466i-5p mmu-miR-3085-3p mmu-miR-342-3p
mmu-miR-5119 mmu-miR-511-3p mmu-miR-466l-5p mmu-miR-465a-5p mmu-miR-3095-5p mmu-miR-466a-3p mmu-miR-93-5p mmu-miR-17-5p mmu-miR-466p-3p mmu-miR-541-5p mmu-miR-377-3p mmu-miR-466e-3p mmu-miR-465c-5p mmu-miR-758-3p mmu-miR-381-3p mmu-miR-297c-5p mmu-miR-467g mmu-miR-873a-5p mmu-miR-466o-3p mmu-miR-466e-5p mmu-miR-335-3p mmu-miR-465b-5p mmu-miR-450a-5p mmu-miR-297a-5p mmu-miR-467f
mmu-miR-23a-3p mmu-miR-340-5p mmu-miR-1192 mmu-miR-3064-5p mmu-miR-466d-3p mmu-miR-1187 mmu-miR-362-3p mmu-miR-130a-3p mmu-miR-181a-5p mmu-miR-129-1-3p mmu-miR-1896 mmu-miR-297b-3p mmu-miR-466p-5p mmu-miR-539-3p mmu-miR-3473a mmu-miR-669f-3p mmu-miR-301b-3p mmu-miR-5135 mmu-miR-19b-3p mmu-miR-3086-3p mmu-miR-30e-5p mmu-miR-466c-3p mmu-miR-466m-3p mmu-miR-877-5p mmu-miR-425-5p
mmu-miR-34a-5p mmu-miR-3471 mmu-miR-29b-3p mmu-miR-130b-3p mmu-miR-1197-3p mmu-miR-335-5p mmu-miR-1943-5p mmu-miR-15a-5p mmu-miR-433-3p mmu-miR-882 mmu-miR-669b-5p

microRNA set: regulation of innate immune response (GO:0045088)
